Organism: Homo sapiens
Source: DGIdb

Targets (4):
- GRIA2 (glutamate ionotropic receptor AMPA type subunit 2): inhibitor; ChEMBL
- GRIA3 (glutamate ionotropic receptor AMPA type subunit 3): inhibitor; ChEMBL
- GRIA1 (glutamate ionotropic receptor AMPA type subunit 1): inhibitor; ChEMBL
- GRIA4 (glutamate ionotropic receptor AMPA type subunit 4): inhibitor; ChEMBL

Compound: BECAMPANEL
